Organism: Homo sapiens
Source: Probes & Drugs

Targets (11):
- ALDH1A1 (aldehyde dehydrogenase 1 family member A1): biochemical pActivity 5.45
- BLM (BLM RecQ like helicase): biochemical pActivity 7.55
- CYP1A2 (cytochrome P450 family 1 subfamily A member 2): biochemical pActivity 4.4
- CYP3A4 (cytochrome P450 family 3 subfamily A member 4): biochemical pActivity 7.5
- FFP: biochemical pActivity 4.75
- KDM4E (lysine demethylase 4E): biochemical pActivity 4.9
- SLC1A1 (solute carrier family 1 member 1): cellular pActivity 5.02
- SLC1A2 (solute carrier family 1 member 2): cellular pActivity 4.76
- SLC1A3 (solute carrier family 1 member 3): cellular pActivity 4.72
- SLC1A6 (solute carrier family 1 member 6): cellular pActivity 5.55
- TSHR (thyroid stimulating hormone receptor): biochemical pActivity 4.4

Compound: L-threo-3-Hydroxyaspartic acid
